# I1 neuron

Organism: Caenorhabditis elegans
Source: Alliance of Genome Resources curated wild-type expression

Neuron class of two pharyngeal interneuron.

Genes expressed here (1):
- glr-8 (Ionotropic glutamate receptor L-glutamate and glycine-binding domain-containing protein): (Nematoda Life Stage, in situ reporter) PMID:33378642

Further genes annotated to more specific terms (45):
- ceh-100 (Homeobox domain-containing protein)
- unc-32 (V-type proton ATPase 116 kDa subunit a 1)
- npr-6 (G-protein coupled receptors family 1 profile domain-containing protein)
- hlh-14 (Helix-loop-helix protein 14)
- pdfr-1 (Calcitonin receptor-like protein 1)
- ceh-41 (Homeobox domain-containing protein)
- frpr-7 (G-protein coupled receptors family 1 profile domain-containing protein)
- tba-2 (Tubulin alpha-2 chain)
- rig-6 (Contactin rig-6)
- flp-6 (QQDSEVEREMM)
- tmc-1 (Transmembrane channel-like protein 1)
- dop-4 (Dopamine receptor 4)
- ceh-82 (Homeobox domain-containing protein)
- ceh-38 (Homeobox protein ceh-38;One cut domain family member)
- rig-3 (Neuronal immunoglobulin domain-containing protein rig-3)
- ceh-89 (Homeodomain-only protein)
- dkf-1 (Serine/threonine-protein kinase dkf-1)
- ceh-48 (One cut domain family member)
- ceh-34 (Homeobox protein ceh-34)
- unc-7 (Innexin;Innexin unc-7)
- rict-1 (RICTOR_N domain-containing protein;Rapamycin-insensitive companion of mTOR domain-containing protein)
- unc-17 (Vesicular acetylcholine transporter unc-17)
- lin-41 (Protein lin-41)
- glr-7 (GLutamate Receptor family (AMPA))
- ric-19 (Resistance to inhibitors of cholinesterase protein 19)
- unc-9 (Innexin;Innexin unc-9)
- odr-1 (guanylate cyclase)
- nlp-3 (Neuropeptide-Like Protein)
- ceh-74 (Homeobox domain-containing protein)
- tbx-2 (T-box protein 2)
- ceh-44 (Homeobox protein cut-like ceh-44)
- ceh-30 (Homeobox protein ceh-30)
- sri-18 (Serpentine Receptor, class T)
- exc-7 (RRM domain-containing protein)
- unc-86 (Transcription factor unc-86)
- gfi-1 (ET module)
- frpr-4 (G-protein coupled receptors family 1 profile domain-containing protein)
- ceh-88 (Homeobox domain-containing protein)
- ceh-45 (Homeobox domain-containing protein)
- ceh-21 (Homeobox protein ceh-21)
- ceh-39 (Homeobox protein ceh-39)
- cysl-1 (Cysteine synthase 1)
- aqp-5 (AQuaPorin or aquaglyceroporin related)
- ceh-58 (Homeobox domain-containing protein)
- srb-16 (Serpentine receptor class beta-16)

Identifier: WBbt:0003649
Parent terms: is a pharyngeal interneuron; part of metacorpus
Child terms with annotated genes: I1R (46); I1L (46)
